Organism: Sus scrofa
Source: miEAA, miRBase Seed family mature

microRNAs (1):
- ssc-miR-9801-5p

microRNA set: AUUUUAA
